# 5'-3' RNA polymerase activity

Organism: Homo sapiens
Source: Gene Ontology annotations
Aspect: molecular function
Evidence codes: EXP inferred from experiment; IEA electronic annotation; TAS traceable author statement

Catalysis of the reaction: nucleoside triphosphate + RNA(n) = diphosphate + RNA(n+1); the synthesis of RNA from ribonucleotide triphosphates in the presence of a nucleic acid template, via extension of the 3'-end.

Genes annotated directly (8):
- POLR1A (RNA polymerase I subunit A): enables, EXP PMID:34671025; EXP PMID:34887565; EXP PMID:36271492; IEA
- POLR1B (RNA polymerase I subunit B): enables, EXP PMID:16809778; EXP PMID:34671025; EXP PMID:34887565; EXP PMID:36271492; 1 more
- POLR2A (RNA polymerase II subunit A): enables, EXP PMID:23395899; EXP PMID:23748380; EXP PMID:27193682; EXP PMID:30190596; 2 more
- POLR2B (RNA polymerase II subunit B): enables, EXP PMID:23395899; EXP PMID:27193682; EXP PMID:30190596; EXP PMID:9852112; 1 more
- POLR3A (RNA polymerase III subunit A): enables, EXP PMID:19609254; EXP PMID:19631370; EXP PMID:33335104; EXP PMID:33558764; 3 more
- POLR3B (RNA polymerase III subunit B): enables, EXP PMID:19609254; EXP PMID:33335104; EXP PMID:33558764; EXP PMID:34675218; 1 more
- POLRMT (RNA polymerase mitochondrial): enables, IEA
- TRNT1 (tRNA nucleotidyl transferase 1): enables, TAS

Further genes annotated to more specific terms (26):
POLR2H, PRIM1, POLR3G, POLR1C, POLR3F, POLR2F, PRIMPOL, TERT, POLR2L, POLR2I, POLR2J2, POLR2J3, POLR2C, POLR2K, POLR2E, RMRP, POLR2J, POLR1D, POLR3C, POLR3H, MED20, POLR3K, MED21, PRIM2, CRCP,
POLR1H

Identifier: GO:0034062
Parent terms: is a RNA polymerase activity
Child terms with annotated genes: DNA-directed RNA polymerase activity (31); RNA-directed RNA polymerase activity (4)
